Organism: Macaca mulatta
Source: Gene Ontology annotations
Aspect: molecular function
Evidence codes: IBA biological aspect of ancestor; IEA electronic annotation

Genes annotated directly (3):
- TRIB2 (tribbles pseudokinase 2): enables, IBA
- TRIB1 (tribbles pseudokinase 1): enables, IBA; IEA
- TRIB3 (tribbles pseudokinase 3): enables, IBA

Genes annotated directly: enables, IEA (5):
KSR2 PIN1 ACE DAB2IP TAOK2

GO term: mitogen-activated protein kinase kinase binding
Binding to a mitogen-activated protein kinase kinase, a protein that can phosphorylate a MAP kinase.
Identifier: GO:0031434
Synonyms: MAPKK binding
Parent terms: is a protein kinase binding
